ganglion development
Homo sapiens, Harmonizome dataset GO Biological Process Annotations 2015

The process whose specific outcome is the progression of a ganglion over time, from its formation to the mature structure. (Gene Ontology, GO_0061548)

Link: http://amigo.geneontology.org/amigo/term/GO:0061548
Set type: biological process

Genes (13):
- ASCL1 (achaete-scute family bHLH transcription factor 1)
- CTNNB1 (catenin beta 1)
- DICER1 (dicer 1, ribonuclease III)
- FZD3 (frizzled class receptor 3)
- INSM1 (INSM transcriptional repressor 1)
- NRP1 (neuropilin 1)
- NRP2 (neuropilin 2)
- PHOX2B (paired like homeobox 2B)
- SEMA3A (semaphorin 3A)
- SEMA3F (semaphorin 3F)
- SIX1 (SIX homeobox 1)
- SIX4 (SIX homeobox 4)
- TULP3 (TUB like protein 3)
